NHLH2 (nescient helix-loop-helix 2)
Homo sapiens, TFLink, small- and large-scale evidence

Targets (4):
GATD3B, ASCL1, HES1, MAOA
